Disease: Atrophic condition of skin
Species: Homo sapiens
Database: DisGeNET, all sources
UMLS: C0151514
Class: Disease or Syndrome

Score 0.1 to 0.3 (36):
- FERMT1 (FERM domain containing kindlin 1)
- TFAP2A (transcription factor AP-2 alpha)
- ZMPSTE24 (zinc metallopeptidase STE24)
- COL7A1 (collagen type VII alpha 1 chain)
- COX7B (cytochrome c oxidase subunit 7B)
- DDB2 (damage specific DNA binding protein 2)
- DHCR24 (24-dehydrocholesterol reductase)
- DKC1 (dyskerin pseudouridine synthase 1)
- ERCC2 (ERCC excision repair 2, TFIIH core complex helicase subunit)
- ERCC3 (ERCC excision repair 3, TFIIH core complex helicase subunit)
- ERCC4 (ERCC excision repair 4, endonuclease catalytic subunit)
- ERCC5 (ERCC excision repair 5, endonuclease)
- ERCC6 (ERCC excision repair 6, chromatin remodeling factor)
- HCCS (holocytochrome c synthase)
- KRT5 (keratin 5)
- KRT14 (keratin 14)
- LMNA (lamin A/C)
- MGP (matrix Gla protein)
- MMP1 (matrix metallopeptidase 1)
- PARN (poly(A)-specific ribonuclease)
- PLEC (plectin)
- POLD1 (DNA polymerase delta 1, catalytic subunit)
- POLH (DNA polymerase eta)
- TERC (telomerase RNA component)
- TERT (telomerase reverse transcriptase)
- XPA (XPA, DNA damage recognition and repair factor)
- XPC (XPC complex subunit, DNA damage recognition and repair factor)
- TP63 (tumor protein p63)
- RECQL4 (RecQ like helicase 4)
- TINF2 (TERF1 interacting nuclear factor 2)
- RTEL1 (regulator of telomere elongation helicase 1)
- SOX18 (SRY-box transcription factor 18)
- NDUFB11 (NADH:ubiquinone oxidoreductase subunit B11)
- PORCN (porcupine O-acyltransferase)
- ACD (ACD shelterin complex subunit and telomerase recruitment factor)
- TWIST2 (twist family bHLH transcription factor 2)

Score below 0.1, mostly text-mined (75):
- FKBP4 (FKBP prolyl isomerase 4)
- FKBP5 (FKBP prolyl isomerase 5)
- MEN1 (menin 1)
- TGFB1 (transforming growth factor beta 1)
- TP53 (tumor protein p53)
- ABCA4 (ATP binding cassette subfamily A member 4)
- ACTB (actin beta)
- AEBP1 (AE binding protein 1)
- APOC1 (apolipoprotein C1)
- APOE (apolipoprotein E)
- AQP5 (aquaporin 5)
- BCL2 (BCL2 apoptosis regulator)
- BGN (biglycan)
- BMP4 (bone morphogenetic protein 4)
- C2 (complement C2)
- CAT (catalase)
- CD44 (CD44 molecule (IN blood group))
- COL17A1 (collagen type XVII alpha 1 chain)
- DCN (decorin)
- ACE (angiotensin I converting enzyme)
- CELSR3 (cadherin EGF LAG seven-pass G-type receptor 3)
- ELN (elastin)
- FSHMD1A (facioscapulohumeral muscular dystrophy 1A)
- GAST (gastrin)
- GPI (glucose-6-phosphate isomerase)
- NR3C1 (nuclear receptor subfamily 3 group C member 1)
- HTT (huntingtin)
- HIF1A (hypoxia inducible factor 1 subunit alpha)
- HLA-DRB1 (major histocompatibility complex, class II, DR beta 1)
- IGF1 (insulin like growth factor 1)
- IL1RN (interleukin 1 receptor antagonist)
- IL6 (interleukin 6)
- TNFRSF9 (TNF receptor superfamily member 9)
- LTA (lymphotoxin alpha)
- ATXN3 (ataxin 3)
- NR3C2 (nuclear receptor subfamily 3 group C member 2)
- NEDD4 (NEDD4 E3 ubiquitin protein ligase)
- NEFM (neurofilament medium chain)
- NEFH (neurofilament heavy chain)
- PGC (progastricsin)
- PGR (progesterone receptor)
- PIK3CA (phosphatidylinositol-4,5-bisphosphate 3-kinase catalytic subunit alpha)
- PIK3CB (phosphatidylinositol-4,5-bisphosphate 3-kinase catalytic subunit beta)
- PIK3CD (phosphatidylinositol-4,5-bisphosphate 3-kinase catalytic subunit delta)
- PIK3CG (phosphatidylinositol-4,5-bisphosphate 3-kinase catalytic subunit gamma)
- RET (ret proto-oncogene)
- RPGR (retinitis pigmentosa GTPase regulator)
- S100A8 (S100 calcium binding protein A8)
- ATXN1 (ataxin 1)
- SFRP2 (secreted frizzled related protein 2)
- SMN1 (survival of motor neuron 1, telomeric)
- SMN2 (survival of motor neuron 2, centromeric)
- TIA1 (TIA1 cytotoxic granule associated RNA binding protein)
- TNF (tumor necrosis factor)
- TSHR (thyroid stimulating hormone receptor)
- BTG2 (BTG anti-proliferation factor 2)
- PROM1 (prominin 1)
- FST (follistatin)
- GUSBP14 (GUSB pseudogene 14)
- RASSF1 (Ras association domain family member 1)
- KLK8 (kallikrein related peptidase 8)
- ARIH1 (ariadne RBR E3 ubiquitin protein ligase 1)
- GMNN (geminin DNA replication inhibitor)
- NME8 (NME/NM23 family member 8)
- DDIT4 (DNA damage inducible transcript 4)
- PGPEP1 (pyroglutamyl-peptidase I)
- WNK1 (WNK lysine deficient protein kinase 1)
- ADGRV1 (adhesion G protein-coupled receptor V1)
- FBXO32 (F-box protein 32)
- RBM45 (RNA binding motif protein 45)
- MIR135B (microRNA 135b)
- MIR381 (microRNA 381)
- GUSBP3 (GUSB pseudogene 3)
- GUSBP1 (GUSB pseudogene 1)
- DUX4 (double homeobox 4)
